GO term: all-trans-retinol dehydrogenase (NAD+) activity
Species: Sus scrofa
Database: Gene Ontology annotations
Description: Catalysis of the reaction: all-trans-retinol--[retinol-binding protein] + NAD+ = all-trans-retinal--[retinol-binding protein] + H+ + NADH. Recognizes the substrate both in free form and when bound to cellular-retinol-binding-protein (CRBP1), but has higher affinity for the bound form.
Identifier: GO:0004745
Parent terms: is a alcohol dehydrogenase (NAD+) activity
Aspect: molecular function
Evidence codes: IBA biological aspect of ancestor; IDA direct assay; IEA electronic annotation

Genes annotated directly (4):
- ADH4 (alcohol dehydrogenase 4 (class II), pi polypeptide): enables, IEA
- RDH10 (retinol dehydrogenase 10): enables, IEA
- RDH12 (retinol dehydrogenase 12): enables, IEA
- LOC100512795 (all-trans-retinol dehydrogenase [NAD(+)] ADH7): enables, IEA; IBA

Genes annotated directly: enables, IBA (8):
- DHRS3 (dehydrogenase/reductase 3)
- A0A287BB58
- RDH16 (retinol dehydrogenase 16 (all-trans))
- A0A287APX3
- LOC100626199 (retinol dehydrogenase 16)
- A0A287B476
- ADH1C (alcohol dehydrogenase 1C (class I), gamma polypeptide)
- LOC100512656

Genes annotated directly: enables, IBA; IEA (5):
- DHRS9 (dehydrogenase/reductase 9)
- HSD17B6 (hydroxysteroid 17-beta dehydrogenase 6)
- RDH5 (retinol dehydrogenase 5)
- RDH8 (retinol dehydrogenase 8)
- SDR9C7 (short chain dehydrogenase/reductase family 9C member 7)

Shown not to apply (1):
- AKR1A1 (aldo-keto reductase family 1 member A1): enables, IDA PMID:12732097
